Organism: Rattus norvegicus
Source: miEAA, GO Annotations indirect mature

microRNAs (2):
rno-miR-195-5p, rno-miR-30a-5p

microRNA set: regulation of epidermal growth factor-activated receptor activity (GO:0007176)
